Anthrax
Homo sapiens, Enrichr library Rare Diseases AutoRIF Gene Lists

Set type: genes associated with a disease
Resource: https://amp.pharm.mssm.edu/geneshot/

Genes (101):
- TLR7 (toll like receptor 7)
- HLA-B (major histocompatibility complex, class I, B)
- MPL (MPL proto-oncogene, thrombopoietin receptor)
- MAP2K2 (mitogen-activated protein kinase kinase 2)
- MARS1 (methionyl-tRNA synthetase 1)
- POLE (DNA polymerase epsilon, catalytic subunit)
- CHAD (chondroadherin)
- CXCL10 (C-X-C motif chemokine ligand 10)
- F2 (coagulation factor II, thrombin)
- TLR2 (toll like receptor 2)
- CD40 (CD40 molecule)
- AFM (afamin)
- EGF (epidermal growth factor)
- KIF1C (kinesin family member 1C)
- MPG (N-methylpurine DNA glycosylase)
- SPR (sepiapterin reductase)
- CD86 (CD86 molecule)
- AVP (arginine vasopressin)
- CASP1 (caspase 1)
- BAD (BCL2 associated agonist of cell death)
- STAT1 (signal transducer and activator of transcription 1)
- CD14 (CD14 molecule)
- KY (kyphoscoliosis peptidase)
- TLE5 (TLE family member 5, transcriptional modulator)
- BAX (BCL2 associated X, apoptosis regulator)
- MYD88 (MYD88 innate immune signal transduction adaptor)
- SP4 (Sp4 transcription factor)
- TLR4 (toll like receptor 4)
- TTPA (alpha tocopherol transfer protein)
- TLR9 (toll like receptor 9)
- ARC (activity regulated cytoskeleton associated protein)
- RELA (RELA proto-oncogene, NF-kB subunit)
- MKKS (MKKS centrosomal shuttling protein)
- MIP (major intrinsic protein of lens fiber)
- ANTXR2 (ANTXR cell adhesion molecule 2)
- NOS2 (nitric oxide synthase 2)
- AFP (alpha fetoprotein)
- CAST (calpastatin)
- SARS1 (seryl-tRNA synthetase 1)
- MALL (mal, T cell differentiation protein like)
- CBLIF (cobalamin binding intrinsic factor)
- BRAF (B-Raf proto-oncogene, serine/threonine kinase)
- GAL (galanin and GMAP prepropeptide)
- TOX (thymocyte selection associated high mobility group box)
- CASP8 (caspase 8)
- RHO (rhodopsin)
- NLRP1 (NLR family pyrin domain containing 1)
- NLRP3 (NLR family pyrin domain containing 3)
- CCR7 (C-C motif chemokine receptor 7)
- C5 (complement C5)
- HLA-DRB1 (major histocompatibility complex, class II, DR beta 1)
- TOP2A (DNA topoisomerase II alpha)
- KARS1 (lysyl-tRNA synthetase 1)
- HP (haptoglobin)
- MSN (moesin)
- NLRC4 (NLR family CARD domain containing 4)
- IL10 (interleukin 10)
- MAP2K6 (mitogen-activated protein kinase kinase 6)
- ATR (ATR checkpoint kinase)
- DHFR (dihydrofolate reductase)
- IL18 (interleukin 18)
- RLF (RLF zinc finger)
- NPS (neuropeptide S)
- ITCH (itchy E3 ubiquitin protein ligase)
- RAN (RAN, member RAS oncogene family)
- FURIN (furin, paired basic amino acid cleaving enzyme)
- CD1D (CD1d molecule)
- CA2 (carbonic anhydrase 2)
- TYR (tyrosinase)
- MAL (mal, T cell differentiation protein (MAL blood group))
- APCS (amyloid P component, serum)
- CD4 (CD4 molecule)
- CCL3 (C-C motif chemokine ligand 3)
- C3 (complement C3)
- BOLL (boule RNA binding protein)
- CD80 (CD80 molecule)
- PREP (prolyl endopeptidase)
- C2 (complement C2)
- INHA (inhibin subunit alpha)
- CD34 (CD34 molecule)
- TNF (tumor necrosis factor)
- RHOA (ras homolog family member A)
- HDAC8 (histone deacetylase 8)
- FAS (Fas cell surface death receptor)
- MAP2K3 (mitogen-activated protein kinase kinase 3)
- SRC (SRC proto-oncogene, non-receptor tyrosine kinase)
- LRP6 (LDL receptor related protein 6)
- ACD (ACD shelterin complex subunit and telomerase recruitment factor)
- CCS (copper chaperone for superoxide dismutase)
- PALM (paralemmin)
- DERA (deoxyribose-phosphate aldolase)
- CD83 (CD83 molecule)
- REN (renin)
- MSC (musculin)
- KIT (KIT proto-oncogene, receptor tyrosine kinase)
- ANTXR1 (ANTXR cell adhesion molecule 1)
- APC (APC regulator of Wnt signaling pathway)
- MAP2K1 (mitogen-activated protein kinase kinase 1)
- NOD2 (nucleotide binding oligomerization domain containing 2)
- EBP (EBP cholestenol delta-isomerase)
- CASP3 (caspase 3)
